Organism: Mus musculus
Source: miEAA, GO Annotations indirect mature

microRNAs (2):
- mmu-miR-30e-5p
- mmu-miR-758-3p

microRNA set: nuclear fragmentation involved in apoptotic nuclear change (GO:0030264)
